Organism: Homo sapiens
Source: Enrichr library lncHUB lncRNA Co-Expression
Set type: genes whose expression correlates most with the named gene across public RNA-seq samples
Resource: https://amp.pharm.mssm.edu/lnchub/

Genes (100):
PCDHGB2 JAKMIP2 DTNA MTSS2 PCDHGA8 SLCO1C1 PCDHGA7 SCD5 THRA APC PCDHGA3 RAB41 CTNND2 WASF3 PCDHGA10 SLC1A3 NCAM1 PEA15 FAM107A RFTN2 PCDHGB4 GFAP QKI JAM2 PRKCA
ATP1B2 ATP1A2 SYT11 PCDHGB5 SALL2 MIR9-1HG MRO KCNN3 GPM6B NIM1K FAM168A DENND5A FEZ1 FMN2 ALDOC GPRC5B APC2 NACC2 PLEKHB1 KCNJ10 RFX4 ADCYAP1R1 DAAM2 TSC22D4 PCDHGA1
SNN BBS2 TMOD2 GPR75 PSD2 SPARCL1 NDRG2 SFXN5 MLC1 RGMA GPM6A ASTN1 DNER IQCK PCDHGB6 BAALC DCLK2 KIF1B PCDHGA4 TRIM9 RND2 CASTOR3P CDH10 TTYH1 SLC25A53
HEPACAM AMER2 ADCY2 PCDHGB1 HEPN1 GRIK4 PCDHGA11 CERS1 GDF1 PCDHGA5 PCDHGB7 PCDHGA2 PCDHGB3 CDH20 SCHIP1 PCDHGC5 IL17D AHCYL1 FAM181B B3GAT2 LIX1 KLHL32 PCYT1B VXN PPP2R2B

Set: LINC00298
